Organism: Homo sapiens
Source: ChEA3 tissue library, breast
Content: genes co-expressed with the factor in samples of this tissue

Co-expressed genes (300):
BDKRB1, LY6K, DSEL, CDH2, FOXC2, TPM2, FGF2, AVEN, C8orf88, GTF2E2, HS3ST3A1, LGALS1, FOXE1, PRR16, POLR3D, PRDX4, TWIST2, FOXL1, COA6, TGFBI, PDIA5, UAP1, FMN2, RP11-513O17.1, IFNWP19,
RGS20, PPP2CB, WNT5B, TMEM158, LOX, CCBE1, LOXL2, PLIN3, TWIST1, PBK, CDCA2, GPR176, SPOCK1, ANPEP, OPN3, SNX7, RP11-404P21.9, C1QL1, SCN9A, CREB3, RANBP1, GGH, RP11-79D8.2, MAK16, POGLUT2,
BICC1, RP4-655L22.4, AGPAT5, COPS8, NCS1, ADAM19, RP11-411G2.1, FOXF1, ELP5, KTI12, GJC2, AHRR, WNT5A, PIMREG, FGF12, CNOT7, FZD2, NF2, VKORC1, RRAGA, RP11-404P21.8, RP11-187C18.3, CADM3, KCTD4, GLRX2,
AF131216.1, RP4-569D19.5, DYRK3, GLIS1, MRPL15, CTSL, CD70, MRTO4, CENPH, POLR2L, MSRA, GGACT, CGB8, DNER, SYT14, MT2A, TRNP1, SMIM10, ZIC2, CDC25B, RRS1, CTB-60B18.15, RAB41, KRT34, HOXC9,
HOXC8, IFNE, TOMM5, POPDC3, FOXF2, GPX8, ENOX1, VEGFC, PET117, HSPA4, PTGFR, DZIP1, PPP3CC, SLC25A11, SPDL1, PXMP2, TRPC1, DNAJB4, CGB5, EVA1A, HEXB, SLC39A14, RPL39P40, C1QBP, KRTAP1-5,
POLR1E, PLOD1, RP11-111F5.2, ELAVL2, ADH5, PDCD5, IGF2BP2, PHF23, CLMP, MTMR9, CH507-42P11.2, MT1E, RTL8C, DNAJC8, C10orf55, C20orf141, TBX18, FRMPD4, ALPK2, RP11-174O3.1, SRA1, MYDGF, CHCHD4, P4HA2, SDHB,
CAV1, HSF2BP, KCTD9, RSPO2, CHCHD7, EIF3I, NOP16, RND3, HAS2, DCTN6, TLCD3A, RP11-488C13.1, NETO2, KCNE5, MRPL18, GRHPR, IL13RA2, PINX1, TAF9, NUDT11, ME2, TMSB10, RP11-611L7.2, MRPS12, COQ2,
KDM4D, RNF2P1, EMC7, SLC9B2, SYNC, TRPC4, PPARA, SUGCT, RP11-578O24.2, MYH15, CCR10, OAZ2, HTR1B, UBE2W, TIMM13, B4GALNT1, DLL3, NEIL2, MEIOB, ELP3, HACD1, UCHL1, NTNG1, GNPDA1, COPRS,
PDLIM2, PHAX, SEC61B, TMEM256, ITGA5, PFDN2, DDT, RP11-694O4.1, LMOD3, RFX8, NXPH2, FGF8, MSC, STXBP5, YBX1, CKS2, MRM3, SUSD5, FCF1P2, JOSD2, NPM3, MCAT, GABBR2, ERI1, MTERF3,
MTHFD1L, NT5DC2, R3HCC1, OSBPL6, MECR, CAVIN3, CNKSR2, CIBAR1, RP11-168A11.4, AC008914.1, ROM1, FSTL1, ASAP1, CDKN2C, DCTN3, TSPO, TTC28, SGCB, PURG, UST, MAD2L2, SNAI2, INA, RP11-356M20.2, RPS20,
SLC16A3, RP1-125I3.4, EBNA1BP2, NNMT, PTMS, BCKDK, PES1, CTSB, FSCN1, NECTIN3, THG1L, PLD5, WIPF3, HIGD2A, ZC3HC1, BDNF, PFN2, MYL6B, FAM167A, RER1, SLC25A32, STAC, PLCE1, INTS9, TRIP6,
VGLL3, UTP14A, GPC6, CFL2, GPRIN1, CBARP, RP3-461F17.3, HDHD5, ADAM9, SAP30, ERI3, CHCHD6, ALKBH7, S100A3, RPS7P8, PPP1R8, EMC6, CTPS1, RPF2, KPNA3, PFDN1, ASB15, SOWAHD, C1GALT1C1, FXYD7

Transcription factor: FOXD1 (forkhead box D1)
